Organism: Caenorhabditis elegans
Source: WormBase anatomy annotations

Genes expressed here (1):
- lin-42 (PAS domain-containing protein;Period protein homolog lin-42): WBPaper00003729

Structure: V6R.papp
post-embryonic cell of pedigree V6R.papp
Identifier: WBbt:0007535
Parent terms: is a post-embryonic cell
